Organism: Homo sapiens
Source: Harmonizome dataset DisGeNET Gene-Disease Associations
Set type: disease
Association: gene-disease associations curated from genetic association studies
Measurement: genetic association by data aggregation from genome-wide association and other genetic association studies

Genes (19):
- HES1 (hes family bHLH transcription factor 1)
- SMARCA1 (SNF2 related chromatin remodeling ATPase 1)
- SUFU (SUFU negative regulator of hedgehog signaling)
- CST3 (cystatin C)
- FSCN1 (fascin actin-bundling protein 1)
- SMARCE1 (SWI/SNF related BAF chromatin remodeling complex subunit E1)
- MLLT10 (MLLT10 histone lysine methyltransferase DOT1L cofactor)
- PTEN (phosphatase and tensin homolog)
- AKT1 (AKT serine/threonine kinase 1)
- BAP1 (BRCA1 associated deubiquitinase 1)
- PRKCD (protein kinase C delta)
- PDGFB (platelet derived growth factor subunit B)
- SMO (smoothened, frizzled class receptor)
- ALAD (aminolevulinate dehydratase)
- SMARCB1 (SWI/SNF related BAF chromatin remodeling complex subunit B1)
- CSTB (cystatin B)
- PGR (progesterone receptor)
- NF2 (NF2, moesin-ezrin-radixin like (MERLIN) tumor suppressor)
- CTSL (cathepsin L)

Set: Spinal Meningioma
Link: https://www.disgenet.org/browser/0/1/0/C0347515
